ADAM22 (Homo sapiens): relations recorded in MSigDB transcription factor motif sets

ADAM22 has its expression controlled by MAZ; STAT1.